Leukemia_Sun07_407genes
Homo sapiens, GeneSigDB

Supplementary Table 2a.Differentially expressed genes in M4Eo compared with M4 from the cDNA microarray  that has significant p values at an fdr of 0.001 

Tissue: Leukemia
Study organism: Human
Platform: Custom cDNA Array
Source paper: PMID 17571080, SuppTable2a1

Genes (340):
PLOD2, KCNJ6, BDNF, THBS4, EML1, LAPTM5, GAPDH, EIF1AY, MMP9, REEP2, CCNA1, PDE4DIP, CRISP2, NME2, HSD17B3, BMP4, PTPRB, CR2, TDRD9, FBXO21, EMP1, MPP2, CYP19A1, CA1, HPN,
LEFTY2, APOH, H2BC21, CNN2, LSM1, AVPR1A, ITM2A, ACTC1, F11, PSG3, TSC22D3, CXCL6, TRIB2, KLK6, ENDOU, PPY, TULP2, KCNQ3, FRZB, PON1, SOCS7, MAPRE1, NFKBIA, ENDOD1, NID2,
PTPRT, PTP4A2, ADORA2A, JUN, PLN, CD3G, IPO8, PNOC, DEFA4, PSG2, FAP, SLC16A1, APOB, SF1, COL4A5, LMO4, CTBP1, CXCR4, MYO1F, TIAM1, CCL18, LIFR, CHI3L1, BNC1, GALNT3,
AP3B2, SNRPA1, MMP12, CTNNA2, TFAP2C, CX3CR1, VCAN, PSG5, TMEM41B, MAPK4, VEZF1, TF, RIPOR2, LILRA1, SNX2, CCK, ADRB2, PDYN, NEDD4, NR1H4, PARG, ALKBH1, TRIP4, ATP6V1A, LAMC1,
TIMP3, JAG1, RGS20, C1orf21, CCL8, SEMA3C, SMARCA1, CDC42EP2, DAZAP2, DMD, ATP6AP1, POSTN, TXNIP, SDC2, ADGRG2, DCLK1, CD163, GTF2E1, IGFBP3, E2F5, BTG1, TRH, COL6A3, ALX1, ITGA6,
GJA4, CAV2, IRF4, CA2, ACSL1, STXBP1, PTPRO, CCR2, KIAA1549L, LCN2, ANKRD7, BCL2, AGER, GYPB, ONECUT1, WRN, JUND, RPL5, LRRC17, SLCO2A1, HCK, VCAM1, MEF2A, RHOA, MT1B,
CD1C, LYN, HS3ST1, ADH4, MEIS1, TRAM1, OAT, MAP1A, PLCB4, RGS6, TXNRD2, ANKRD46, LUM, LHFPL2, TERF2, EGF, CSNK2A2, ACTB, EPYC, TYR, RAD51D, MAGED2, GPM6A, TOX, ZPBP,
NFIX, DDX3X, RYR2, WT1, ADIRF, ST6GALNAC2, KCNN3, PDE4B, PCDH1, PHKG1, PCDHA9, TMEFF1, PLEK, CTDSPL, NREP, TRPV6, IFIT1, CYP2E1, CPSF1, CYCS, NCAM2, CCND3, NELL1, PI4K2B, PRDX3,
NAT1, SYNGR3, PSEN2, PPIF, CRIP1, NET1, KRT13, INSL4, LRP2, TNFRSF11B, FGFR1, SLC12A2, FASN, ABCA3, CASP1, SAT1, ERI2, OPRK1, DAAM2, GPR19, LAPTM4A, STK38L, HBE1, DAB2, MSX1,
SLC25A5, AC226496.1, MAMLD1, LILRB1, PCLO, ENC1, PMP22, ACKR3, MLANA, ERBB4, MSX2, SELENOP, HMGN2, MAPK10, FGGY, PIM1, SLC13A3, BCAT1, ESR1, LAD1, DDC, WSCD1, RPS23, NOS2, DUSP2,
P2RY14, KRR1, GATA6, GALK1, ENO1, TGM2, FOXJ1, KRT75, ADORA2B, ADAM12, TMEM50A, PRKCD, MFAP5, ARPC3, HPGDS, CHN2, TCF21, IGFBP1, VIP, WNT5A, FZD6, H3-3B, ITGAX, AQP4, PAM,
ST18, SPINK2, TM4SF4, HSD17B6, LAMC2, PAX9, ACSL3, PTH, PLAU, ACVR2A, GOLGA8A, EDDM3A, SNRPN, SHMT2, FXR2, CYTH3, PBX3, JAK1, OTUD4, CLIC1, ZCCHC14, IL18R1, CD36, MT1G, QSOX1,
MET, TAF1B, EPHA1, CKB, ETV6, YAP1, ABCG1, ZIC1, SNCG, ZFPL1, CACNA1E, VIM, C4BPB, TAGLN2, SERPINB3, SLCO1A2, NFIC, ROS1, FGB, CBLN1, ME3, LAMTOR5, CLEC16A, NPC2, MEST,
MYO6, ADGRE5, HAL, PDGFRL, MBL2, PPP2CA, NDST2, ARL4A, TRIM38, SKAP1, RGS5, BTN3A3, PDZD2, SLC17A2, MT1E
